Gene list: KOW
Species: Homo sapiens
Database: Enrichr library InterPro Domains 2019
Set type: genes whose proteins contain a domain or belong to a family
Resource: https://www.ebi.ac.uk/interpro/

Genes (9):
GPKOW RPS4X MRPL24 RPS4Y1 RPL27 RPL26 SUPT5H RPL26L1 RPS4Y2
